Organism: Mus musculus
Source: miEAA, miRWalk Pathways mature

microRNAs (7):
- mmu-miR-149-5p
- mmu-miR-15a-5p
- mmu-miR-17-5p
- mmu-miR-223-3p
- mmu-miR-340-5p
- mmu-miR-541-5p
- mmu-miR-9-5p

microRNA set: mmu03020 RNA polymerase
